# MASTL

Organism: Homo sapiens
Source: miEAA, NPInter mature

microRNAs (98):
hsa-miR-551b-3p, hsa-miR-2114-3p, hsa-miR-9-3p, hsa-miR-130b-3p, hsa-miR-223-3p, hsa-miR-130a-3p, hsa-miR-320d, hsa-miR-302b-3p, hsa-miR-519a-3p, hsa-miR-30a-3p, hsa-miR-129-2-3p, hsa-miR-19a-3p, hsa-miR-520c-3p, hsa-miR-302e, hsa-miR-376c-3p, hsa-miR-548b-3p, hsa-miR-377-3p, hsa-miR-526b-3p, hsa-miR-1284, hsa-miR-301b-3p, hsa-miR-320c, hsa-miR-495-3p, hsa-miR-4284, hsa-miR-548j-5p, hsa-miR-183-3p,
hsa-miR-26a-2-3p, hsa-miR-7-1-3p, hsa-miR-520b-3p, hsa-miR-4295, hsa-miR-19b-1-5p, hsa-miR-26a-1-3p, hsa-miR-3148, hsa-miR-142-3p, hsa-miR-92a-2-5p, hsa-miR-5590-3p, hsa-miR-3194-5p, hsa-miR-2052, hsa-miR-513a-3p, hsa-miR-548h-5p, hsa-miR-708-3p, hsa-miR-589-3p, hsa-miR-148a-3p, hsa-miR-155-3p, hsa-miR-320a-3p, hsa-miR-152-3p, hsa-miR-548w, hsa-miR-3065-3p, hsa-miR-302d-3p, hsa-miR-633, hsa-miR-1322,
hsa-miR-3163, hsa-miR-221-3p, hsa-miR-106a-3p, hsa-miR-139-3p, hsa-miR-559, hsa-miR-519b-3p, hsa-miR-1253, hsa-miR-372-3p, hsa-miR-4328, hsa-miR-520d-3p, hsa-miR-520a-3p, hsa-miR-335-3p, hsa-miR-27a-3p, hsa-miR-373-3p, hsa-miR-548d-3p, hsa-miR-302a-3p, hsa-miR-384, hsa-miR-27b-3p, hsa-miR-301a-3p, hsa-miR-93-3p, hsa-miR-106b-3p, hsa-miR-30d-3p, hsa-miR-320b, hsa-miR-590-3p, hsa-miR-20b-3p,
hsa-miR-17-3p, hsa-miR-519d-3p, hsa-miR-642a-5p, hsa-miR-519c-3p, hsa-miR-302c-3p, hsa-miR-3121-3p, hsa-miR-570-3p, hsa-miR-340-3p, hsa-miR-582-3p, hsa-miR-548c-3p, hsa-miR-151a-3p, hsa-miR-30e-3p, hsa-miR-454-3p, hsa-miR-20a-3p, hsa-miR-548i, hsa-miR-520e-3p, hsa-miR-7-2-3p, hsa-miR-650, hsa-miR-2115-3p, hsa-miR-548a-5p, hsa-miR-92a-1-5p, hsa-miR-148b-3p, hsa-miR-100-3p
